actin polymerization or depolymerization
Mus musculus, Gene Ontology annotations

Assembly or disassembly of actin filaments by the addition or removal of actin monomers from a filament.

Identifier: GO:0008154
Parent terms: is a actin filament organization
Child terms with annotated genes: actin filament polymerization (31); actin filament depolymerization (13)
Aspect: biological process
Evidence codes: IBA biological aspect of ancestor; IDA direct assay; IEA electronic annotation; IMP mutant phenotype; ISO sequence orthology; ISS sequence or structural similarity

Genes annotated directly (9):
- Enah (ENAH actin regulator): acts upstream of or within, IDA PMID:8861907 | involved in, IBA; IEA
- Spatc1l (spermatogenesis and centriole associated 1 like): acts upstream of or within, IMP PMID:30026308
- Capzb (capping actin protein of muscle Z-line subunit beta): acts upstream of or within, IDA PMID:30026308
- Gsn (gelsolin): involved in, IBA; ISO
- Vasp (vasodilator-stimulated phosphoprotein): involved in, IEA; IBA
- Evl (Ena-vasodilator stimulated phosphoprotein): involved in, IDA PMID:10945997; IEA; IBA
- Was (Wiskott-Aldrich syndrome): acts upstream of or within, IDA PMID:12147689
- Ghrl (ghrelin): involved in, ISS; IEA; ISO
- Ghsr (growth hormone secretagogue receptor): involved in, ISS; IEA; ISO

Genes annotated directly: involved in, IBA (7):
- Scin (scinderin)
- Avil (advillin)
- Vil1 (villin 1)
- Flii (flightless I actin binding protein)
- Svil (supervillin)
- Capg (capping actin protein, gelsolin like)
- Vill (villin-like)

Further genes annotated to more specific terms (38):
Diaph3, Ttc17, Aqp2, Lmod2, Wdr1, Washc3, Cd2ap, Dstn, Cobl, Catip, Mical2, Clmp, Cfl2, Gas7, Fam107a, Micall2, Rac1, Cfl1, Washc5, Mical3, Msrb1, Diaph2, Wasl, Rhod, Twf2,
Fhdc1, Ppp1r9b, Aif1, Diaph1, Twf1, Msrb2, Mtss1, Mical1, Coro7, Arpc4, Arpc2, Abl1, Ang
